Set: Lung Diseases
Species: Homo sapiens
Database: Enrichr library GeDiPNet 2023
Set type: genes associated with a disease
Resource: http://gedipnet.bicnirrh.res.in/

Genes (178):
ZKSCAN1, UCN3, BST1, FARSB, SERPINA1, RSPH9, SCGB1A1, RNF168, SMPD1, TERT, KIT, RIPK1, DNAH11, STAT3, RSPH3, FOXE1, LAT, OFD1, DNAAF5, HPS4, CLEC4D, COPA, CFAP300, RPGR, DNAAF3,
PDGFRA, DNAI1, KIAA0586, AP3B1, DNAH1, IRX3, DNAAF11, CTNNA3, CRHR2, FBLN5, SCARB2, STN1, FAM120AOS, IRX5, MARS1, IL13, DNAI2, ELN, ODAD4, PHOX2B, MCIDAS, SCNN1A, MPO, LTBP4, BTNL2,
ZMYND10, AFF4, CCN2, CCNO, LRRC34, INPP5E, PDGFA, DNAAF6, NKX2-1, NSD1, LRRC56, GLA, DNAJB13, WNT3, TSBP1-AS1, LINC02210, ODAD1, NSF, IGF2R, DNAL1, HPS1, CCDC40, GSTO1, IGF1R, DNAAF1,
DEPTOR, HYDIN, APC, ADRB2, CCDC39, CSMD1, ENG, MINPP1, IRX2, DNAH5, ADGRE5, HLA-DRB1, KLF2, ODAD3, DOCK8, DPP9, LRBA, RSPH4A, VEGFA, GDNF, PTGS2, ACE, CFTR, CSPP1, STRA6,
FAM13A, BLM, ATP11A, SPRY2, ADAMTS7P4, TNF, NR3C1, LINC02689, SCNN1B, THAS, PEPD, SPPL2C, MAPT, TOLLIP, HABP2, HIF1A, STING1, MMP8, EDN3, ERF, PTHLH, EFEMP2, AP3D1, IRX1, AKAP13,
KRTAP5-4, STK36, FOXF1, SERPINH1, ITGA3, DNAAF19, FOXA2, KANSL1, PCSK5, SPAG1, ACTRT3, ADRA2B, INSR, CFAP298, CRISPLD2, DNASE1L3, SFTPC, MAGEL2, MYNN, DISP2, SMAD9, IVD, A2M, TGFB1, FLCN,
ODAD2, SCNN1G, DRC2, ELMOD2, DRC4, PRKDC, DNAAF4, GAS2L2, DRC1, MAPT-AS1, FCGR2A, DNAAF2, LDHC, GBA1, MUC2, LINC02210-CRHR1, RET, MUC5B, PTH1R, NME8, DSP, CLEC4E, SFTPB, ITCH, MGP,
SOD2, FGF14, RSPH1
